# sphingosine-1-phosphate phosphatase activity

Organism: Bos taurus
Source: Gene Ontology annotations
Aspect: molecular function
Evidence codes: IBA biological aspect of ancestor; IEA electronic annotation; ISS sequence or structural similarity

Catalysis of the reaction: sphingosine 1-phosphate + H2O = sphingosine + phosphate.

Genes annotated directly (7):
- SGPP2 (sphingosine-1-phosphate phosphatase 2): enables, IBA; IEA
- PLPP6 (phospholipid phosphatase 6): enables, IBA; IEA
- PLPP2 (phospholipid phosphatase 2): enables, ISS; IEA
- PLPP3 (phospholipid phosphatase 3): enables, ISS; IBA; IEA
- SGPP1 (sphingosine-1-phosphate phosphatase 1): enables, IEA
- PLPP1 (phospholipid phosphatase 1): enables, IEA
- PLPP7 (phospholipid phosphatase 7 (inactive)): enables, IBA

Identifier: GO:0042392
Synonyms: sphingosine-1-phosphate phosphohydrolase activity; SPP phosphatase activity; SPPase activity
Parent terms: is a lipid phosphatase activity
